# PMC6138639-41467 2018 6247 MOESM4 ESM.xlsx-S1 10 ZZZ3 ChIP-seq In shNT-Genebody ZZZ3

Organism: Homo sapiens
Source: Enrichr library Rummagene transcription factors
Set type: gene sets mined from supplementary tables of open-access papers
Resource: https://rummagene.com/

Genes (371):
VPS51, SPTBN1, SEC11A, ISY1, GBA1, ROCK2, ADGRL2, ALG3, CAPNS1, HIGD2B, ANKRD40, RNPS1, AGAP1, RPL8, DTD1, MRPL44, RACK1, CLK3, ADGRL1, NME2, ATG5, SNRNP200, MRPS22, PRKAA1, MTG1,
ZNF716, PDE1C, ZMPSTE24, SIRAL2, EME1, MKRN3, HUS1, TMEM41A, TRMU, TSSC4, MRPL13, HIGD2A, EIF4E2, ARAP1, NREP, GIPR, APP, ZBTB20, LRRC49, MRPL30, RPL13, ARHGEF3, QRFPR, PSMF1, SYNPO2,
ZNF728, METTL15P1, SLC35H1, AQR, MRPL3, DNAJC2, SLC35A3, CUL4A, ZC3HC1, MPDU1, INTS14, OPA1, RPL7, DCP1A, BANF1, PRDM10, PPP2R2A, GTF2H2C_2, ECHDC1, FRRS1L, MRPL1, RAP1GAP2, TNPO3, TSEN15, ZNF408,
KDM4C, MRPL16, MINPP1, ZP3, ZFP62, SREK1IP1, BORCS8, NKIRAS2, COQ3, NRN1, SPIDR, TOR1AIP1, TMEM242, VPS45, EFCAB7, THNSL2, STOML2, ZNF668, ORC6, HCN2, POLR3B, CPSF1, SMIM11, ALG10B, TMX4,
PROX1, RSPH3, FBXL15, RPL29, CDKN2A, NSD2, GBP3, BCAS3, CUBN, TMEM205, NUP54, NUDCD3, RFX3, MTRF1, AURKAIP1, SLC25A53, KIAA1671, UBA5, PITPNC1, SOX5, RPS20, TRDMT1, NUMBL, RNF13, INTS12,
ACSF3, PHB2, ITPKB, ABHD13, NCOA2, INSR, RUNX1, TXN2, NRXN2, FAM117B, COQ8A, TRIP4, SHARPIN, NAA20, ZNF384, TRERF1, CTDSP2, MAN1A2, NFIC, TOX, PPID, UBIAD1, SEC13, CCNL1, DPH7,
MRPS28, PDCD2, POLR1B, NPLOC4, AGO3, CDC123, DRG2, ERCC6L2, RAG2, NOL8, RPL6, GTF2H2C, ERP44, ZNF732, DDX1, IGHMBP2, KCNJ5, ZNF490, NME1-NME2, GTPBP3, ZNF117, PTPN21, DCAF10, CNPY3, E2F3,
ABRAXAS1, ZNF726, SLC27A5, PRDM6, HIVEP2, CHN2, SELENOH, SNRPB, NSFL1C, ERI1, EXD2, DIAPH1, ERC1, FAIM, SDHAF3, WDR36, CSNK1D, COQ4, IGF2BP2, ST6GALNAC6, CCNC, AGK, CCT4, PUM1, FBXW2,
STMN3, ASAP1, CAPN2, ZFHX4, NGB, CELF4, DENND2A, ZNF90, HOXB3, PDGFB, RPS3, SULT2B1, NMNAT1, PLA2G7, ZNF410, KIF27, BAZ2A, MLLT1, FADS2, UQCC1, EDC4, BLOC1S6, MKRN4P, DLGAP4, BCAT2,
CYP2A13, KCNMA1, EIF4G1, TATDN3, UQCC6, ZNF462, CFAP69, NME2P1, HDAC8, TEDC1, METTL15, MEIG1, MACF1, SH3KBP1, THEM4, TIMM29, ZNF718, NDUFB3, GALNT4, TRPM8, ITGAE, DNAJB12, RECK, FBXO22, CACNA1A,
CCDC97, DRAP1, TARS1, POC1B-GALNT4, GBP2, MED18, TBC1D19, RPL5, DPP9, KIAA0586, GALNT13, RPL31, PUS10, STX6, MEIS2, GTF3C3, RAB18, ZNF708, ARL6IP4, STARD3, MRPL48, BBS10, IQGAP2, PHF21A, GTF2H2,
BCL6, ATXN7L2, ZNF790, CPLX2, ZNF595, CEP57L1, DTWD1, ALG10, CYP2A6, NTM, RPL37, RAP2C, HDAC7, ZNF846, DPAGT1, MPHOSPH10, PGAM5, TIAM1, OSCAR, KNSTRN, MRPS18C, ADAMTSL2, EEF2, EIF2D, BRWD3,
LMAN2, TTC23L, STARD10, USPL1, CPPED1, YIPF3, AKIRIN2, CCAR2, PPP6C, CPNE8, CYP2A7, METTL9, VCPIP1, ZNF710, NXN, ANAPC5, PRKG1, JRK, PDXK, VTI1A, APEX1, PKD1L3, TMEM222, DZIP3, RPS19,
RNF220, ZNF341, SF3B6, RPS2, FAM227B, MECOM, TECPR1, MAN2C1, BMS1, MBTPS2, TBC1D13, GTF3C5, DPYD, ACOT9, GBP1, CYREN, UBE3C, ADPRHL1, COLEC10, ELOA, INPP4B, ISY1-RAB43, TMA16, LTN1, REPS1,
TMEM129, EIF4G3, SENP5, RPL27, SLCO4A1, EIF3D, COPS7B, HIPK2, ZSCAN22, KCTD5, PRORP, CLMP, MKRN1, PDE4D, HOXB8, RNF6, DCHS2, CDK5RAP1, SCAND1, COA6, RPL7A

Study: PMC6138639
